# PMC8379183-41467 2021 25326 MOESM11 ESM.xlsx-ChIP Seq Gained RNA Seq UP-Overlay Of Gained -15 10 Kb H3K27ac Peaks And Upregulated In RNA Seq In siSALL4

Organism: Homo sapiens
Source: Enrichr library Rummagene signatures
Set type: gene sets mined from supplementary tables of open-access papers
Resource: https://rummagene.com/

Labelled up (262):
ADAMTS17 ADRB2 AHNAK ALCAM ALDH1A3 ALDH7A1 ANGPTL4 ANKRD10 ANKRD28 ANKRD46 ANXA1 ANXA2 ANXA2P2 ARF1 ARHGAP29 ARID5B ARL4C ASPH ATG5 ATP13A3 ATP2B4 AXL B3GALT2 B4GALT6 BCL2L1
BCL7A BDNF BEND7 BIRC2 BNIP3L BSDC1 CADM4 CAP2 CAV2 CAVIN1 CCDC47 CCDC9B CCN5 CCNY CDC14B CDC14C CDC42BPA CDC42EP3 CDK14 CEP170 CFL1 CHST14 CLCF1 CLIP1 CMTM4
COIL COL13A1 COTL1 CPEB3 CPPED1 CUBN CUL4A DDAH1 DENND1B DENND2A DEPP1 DGKH DISC1 DKK1 DNAJC6 DOCK5 DPYD DTWD1 E2F3 ECI2 EFHD2 EIF2AK4 EIF3F EIF3J ELK3
ELOVL6 EOGT EPB41L2 EPHA2 ERRFI1 F2R FAM167A FAM186B FAM217B FAT4 FGF1 FHIP2A FJX1 FKBP1A FKBP1C FLRT3 FLT1 FN1 FTL GALNT12 GJA5 GJC1 GNG12 GOPC GTF2H5
HDAC9 HERC4 HMGA1 HOMER3 IGF2BP2 IL12A IL31RA INSIG1 IRS1 ITGA6 IWS1 JMY JOSD1 KCTD9 KIF13A KLF5 KLHL21 KRT81 L1CAM LACTB LAMC1 LARP4 LASP1 LEPROT LHX4
LIMA1 LMO7 LOXL2 LRP12 LRRC15 LTBP2 LYAR LYPD5 MAMDC2 MAN2A1 MAP3K14 MARCKS MCAT MEAK7 MEIOB MICAL3 MID1 MMP15 MSI2 MTHFD2 NABP1 NES NF2 NFE2L3 NGFR
NIPA1 NKIRAS2 NLRP10 NMNAT2 NRBF2 NTM NTN4 ODAPH OXSR1 P3H2 PANX2 PARD3B PBX3 PDGFA PDGFC PDLIM5 PICALM PKD2 PLAUR PPIF PRDX1 PSMC3 PTAR1 PTPRM PXN
PYGB QSOX1 RABGEF1 RBM24 RBMS2 RBPJ RGMB RGS2 RNF2 RNPEP ROCK2 RRP15 RTL3 S100A10 SAMD8 SAV1 SEC14L1 SEH1L SEMA3A SEMA3C SEMA4A SERPINE1 SH3RF2 SKP2 SLC35A3
SLC35F5 SLC8A1 SLFN12 SLFN12L SMAD3 SMG9 SMURF1 SMURF2 SNAP23 SNAPC1 SNX24 SNX29 SNX29P2 SPOPL SRXN1 ST13 ST13P4 ST13P5 STC2 STK3 SYDE1 TAB3 TAF2 TAGLN2 TARBP1
TFPI TMEM14B TMEM14C TMEM14DP TMEM14EP TMEM40 TMEM43 TMEM45A TMEM50A TMEM64 TMX1 TMX4 TNC TP53INP1 TPM1 TPM3 TRIM8 TSC22D1 TSC22D2 TUBA1C TUFT1 UACA UAP1 UBE3C UTP25
VEGFC VXN WNK4 WSB2 WWC1 XPOT YWHAQ ZBTB2 ZC3H12C ZFHX3 ZFTA ZMYND11

Study: PMC8379183
